ZNF627 (Homo sapiens): relations recorded in curated interaction databases

ZNF627 interacts with CCNDBP1 (IntAct/BioGRID) [PMID 25416956, 26186194, 28514442, 33961781]; CUL3 (BioGRID) [PMID 35563538]; DLK1 (IntAct/BioGRID) [PMID 28514442]; EFEMP1 (IntAct/BioGRID) [PMID 28514442, 33961781]; FAXC (BioGRID) [PMID 33961781]; FBLN2 (BioGRID) [PMID 33961781]; FBLN5 (BioGRID) [PMID 33961781]; GPR156 (IntAct/BioGRID) [PMID 28514442]; KAZALD1 (BioGRID) [PMID 33961781]; KIF20B (BioGRID) [PMID 11470801]; LDLRAD1 (BioGRID) [PMID 33961781]; LTBP2 (BioGRID) [PMID 33961781]; NELL2 (IntAct/BioGRID) [PMID 28514442, 33961781]; NOTCH2 (BioGRID) [PMID 33961781]; OR52B2 (BioGRID) [PMID 33961781]; PPP1R16B (IntAct/BioGRID) [PMID 28514442, 33961781]; PTX3 (BioGRID) [PMID 33961781]; TRAF1 (IntAct/BioGRID) [PMID 32296183]; TRIM28 (BioGRID) [PMID 33961781, 35271311]; VWCE (IntAct/BioGRID) [PMID 28514442, 33961781].